Transcription factor: ZNF268 (zinc finger protein 268)
Species: Homo sapiens
Database: ChEA3 tissue library, hematopoietic
Content: genes co-expressed with the factor in samples of this tissue

Co-expressed genes (300):
SCLY, RP11-665E10.5, RPS15AP27, GYG1P3, ZFP2, ODAD2P1, RPLP0P1, AC092570.4, GYG1P1, PPP1R12B, RP11-113D19.9, RP11-1394O16.1, RP11-552E4.5, RPL31P56, CHST5, RARRES2P3, TLCD2, RP11-214O14.1, CA5A, CACNA1A, FBXO48, RP11-424M22.1, RP11-365D23.4, NPFFR1, TTC23L,
SSTR2, TRIM72, BRCC3P1, CAMK2B, C10orf143, RP11-122C5.2, KCNMB3P1, HAP1, EMP2, AADACL2, RBMS3, WTIP, PRR19, CTDSPL2, LHX6, PCDHB1, RP11-628J14.1, TACC2, RP11-113I24.1, FKBP14, NANOG, MOGAT3, AC111200.2, SLITRK2, RPL7L1P12,
PDE4C, ZNF483, RP11-312P21.2, SH2D3A, TSLIG3C, MIR9-1HG, RP1-232L24.2, ADAMTS4, HAMP, TSPAN10, CTC-534B23.1, ZNF570, RP11-111M22.2, KLLN, FGF8, GPLD1, CCR4, SLC28A2, RP3-481A17.1, BMPR1A, MTHFD2P1, SLC24A2, GABBR2, SLC16A10, CHST6,
TRBV10-2, RPLP0P2, RP11-468N14.7, CTB-147N14.7, AC009947.2, RP11-644F5.15, OPRD1, RP11-153F5.2, AC137527.2, ZNF554, AGPAT5P1, FUT2, AC007557.5, AC006335.10, RP5-1193P9.2, AC006509.7, AC063956.1, AC063956.2, RP11-529J17.5, RP11-17E15.1, IGHVII-62-1, FXYD6P3, RP11-627K11.5, OR9G2P, AC087651.1,
TSPY21P, AC005042.1, AC006499.9, AC007322.5, AC008622.1, AC008641.1, AC011380.1, AC012363.1, AC016734.1, AC018902.1, AC022210.1, AC026449.1, AC055866.1, AC069499.1, AC073130.2, AC091304.1, AC098784.1, AC104581.1, AC105009.1, AC126407.1, AL049872.1, AL138751.1, AL158839.1, AL356135.1, AP001888.1,
CR759815.1, CR847794.1, CT476828.15, CT476828.7, CT476828.8, CTD-2031P19.4, GU182354.5, GU182358.3, HCG19P, IGHD1-1, IGHD1-14, IGHD1-20, IGHD1-26, IGHD1-7, IGHD1OR15-1A, IGHD1OR15-1B, IGHD2-21, IGHD4-11, IGHD4-17, IGHD4-23, IGHD4-4, IGHD4OR15-4A, IGHD4OR15-4B, IGHD5-12, IGHD5-18,
IGHD5-24, IGHD5-5, IGHD5OR15-5A, IGHD5OR15-5B, IGHD6-13, IGHD6-19, IGHD6-25, IGHD6-6, IGHD7-27, IGHV1OR16-2, IGHVIII-22-2, KRT18P53, NMTRS-TGA3-1, RP1-66C13.2, RP11-145M9.2, RP11-157B13.10, RP11-23E10.5, RP11-324E6.8, RP11-395E19.5, RP11-432M8.4, RP11-435I10.6, RP11-467N20.8, RP11-552E4.4, RP6-166C19.17, RP6-166C19.18,
RP6-166C19.20, RP6-166C19.23, RPL41P5, TRBD1, TRDD1, TRDD2, TRDD3, TSPY16P, USP9YP22, USP9YP24, WI2-1043J20.1, GS1-388B5.8, CT47A6, RP11-483E23.12, RP11-536P16.11, AC087499.8, CH17-184J24.5, RP11-507A3.1, CYP3A137P, RP11-105L10.1, CTD-2057D4.2, TRAPPC2P9, RP1-37N7.7, RP13-177J6.1, RP13-177J6.2,
CH17-223I5.7, AC010154.2, FAAP24, DUX4L12, ELOCP13, CTD-2579N5.4, TSPY18P, TSPY19P, RP1-202I21.3, RP11-485B17.12, RP11-42I10.3, KRTAP9-11P, AP000351.4, RP11-564H18.1, CELF4, GU182354.3, SLC25A1P2, RP11-790L1.3, KRTAP5-14P, RP4-608O15.3, RP11-1236K1.11, RP11-492L8.1, AL135842.1, LIPG, RP11-568A7.1,
KSR1P1, RPS27AP14, REXO1L4P, ELOCP4, RP6-166C19.12, RP6-166C19.13, RP6-166C19.15, RP6-166C19.16, RP6-166C19.19, RP6-166C19.21, PRAMEF28P, RP1-232L24.5, RP11-932O9.3, RP11-373F14.2, RP1-107N3.2, GCM1, ELOCP17, RP11-75A5.1, RP11-160K17.1, RP5-1014O16.9, ELOCP5, GU182353.5, ELOCP10, ELOCP34, RP1-138A5.2,
RP11-1437A8.7, RP11-23E10.7, RP11-726G23.8, RP11-167H9.1, GU182355.5, RP11-657G5.2, PLA2G12AP2, MTND5P22, RP11-700E23.3, AC004386.3, CTD-2194M22.1, RP1-209B9.2, RP5-901A4.5, RP11-521D12.4, RP11-80F22.16, RP11-475F14.1, USP9YP8, RP11-144A16.4, BCDIN3D, GU182352.6, RP11-450H5.4, RP13-359K18.1, RP3-393B19.1, RP4-667H12.4, RP11-468N14.8,
AL133475.1, RP13-34L8.8, PHC3, YIPF4, CTC-457E21.7, RP11-14J16.1, MTCO3P46, RBM22P7, RP11-121C1.1, AC007274.5, ELOCP11, ELOCP16, TAAR7P, RP11-148O7.2, WBP1LP5, SCRG1, AC009518.3, RP11-37O16.8, TRIM60P10Y, AC006445.1, DACT3, MRPS17P3, SCIN, MTND1P1, RCC2P2
